glucan 1,4-alpha-glucosidase activity
Homo sapiens, Gene Ontology annotations

Catalysis of the hydrolysis of terminal (1->4)-linked alpha-D-glucose residues successively from non-reducing ends of the chains with release of beta-D-glucose.

Identifier: GO:0004339
Synonyms: glucoamylase activity
Parent terms: is a alpha-glucosidase activity
Aspect: molecular function
Evidence codes: IEA electronic annotation

Genes annotated directly (1):
- MGAM2 (maltase-glucoamylase 2 (putative)): enables, IEA
